# poor metabolism of thiopurines 1

Organism: Rattus norvegicus
Source: Alliance of Genome Resources disease annotations
Evidence codes: IEA electronic annotation

A poor metabolism of thiopurines that has material basis in homozygous or compound heterozygous mutation in the TPMT gene on chromosome 6p22.

Associated genes (1):
- Tpmt (thiopurine S-methyltransferase): implicated via orthology, IEA based on TPMT (Hsa)

Identifier: DOID:0061004
Synonyms: THPM1; TPMT-RELATED CONDITION
Parent terms: is a poor metabolism of thiopurines
